Organism: Homo sapiens
Source: miEAA, miRPathDB GO Biological process mature

microRNAs (1):
- hsa-miR-138-5p

microRNA set: antimicrobial humoral response
